TESC (Homo sapiens): relations recorded in curated interaction databases

TESC interacts with CCDC91 (IntAct/BioGRID/HPRD) [PMID 16189514]; CSAG2 (IntAct) [PMID 32761762]; CSAG3 (IntAct) [PMID 32761762]; DST (IntAct) [PMID 31413325]; DYNLT3 (IntAct/BioGRID/HPRD) [PMID 16189514]; FAM149A (IntAct) [PMID 31413325]; FAM149B1 (IntAct) [PMID 31413325]; FEZ1 (IntAct) [PMID 31413325]; GLUL (IntAct) [PMID 31413325]; HMG20A (IntAct/BioGRID/HPRD) [PMID 16189514]; INSL4 (BioGRID) [PMID 33961781]; IPPK (IntAct/BioGRID) [PMID 28514442, 33961781]; LPAR1 (IntAct/BioGRID) [PMID 28514442, 33961781]; MACF1 (IntAct) [PMID 31413325]; OPA1 (IntAct) [PMID 31413325]; PLIN2 (BioGRID) [PMID 35271311]; POGZ (IntAct) [PMID 31413325]; RAI1 (IntAct/BioGRID/HPRD) [PMID 16189514]; SLC9A1 (IntAct/BioGRID/HPRD) [PMID 11696366, 12809501, 30287853, 31912575]; TSPAN3 (IntAct) [PMID 31413325]; TTC3 (IntAct) [PMID 31413325]; USP4 (IntAct) [PMID 31413325]; WBP11 (IntAct/BioGRID) [PMID 25416956].